Organism: Homo sapiens
Source: Rat Genome Database disease ontology annotations
Evidence codes: ISS sequence or structural similarity

Genes annotated directly (2):
- CNTN2 (contactin 2): ISS from MouseDO
- ZEB2 (zinc finger E-box binding homeobox 2): ISS from MouseDO

Disease: T-cell adult acute lymphocytic leukemia
An adult acute lymphocytic leukemia occurring in adults and that has material basis in T cells.
Identifier: DOID:5602
Synonyms: acute adult T-cell leukemia-lymphoma; adult precursor T lymphoblastic leukemia
Parent terms: is a T-cell acute lymphoblastic leukemia; is a adult acute lymphocytic leukemia
